femur metaphysis
Mus musculus, Alliance of Genome Resources curated wild-type expression

Identifier: EMAPA:37540
Parent terms: part of femur
Aspect: anatomical structure

Genes expressed here (5):
- Csf1 (colony stimulating factor 1 (macrophage)): (TS28, RT-PCR) PMID:24948010
- Dlx3 (distal-less homeobox 3): (TS28, western) PMID:24948010
- Fgfr2 (fibroblast growth factor receptor 2): (TS28, RNA in situ) PMID:12756187
- Tnfrsf11b (tumor necrosis factor receptor superfamily, member 11b (osteoprotegerin)): (TS28, RT-PCR) PMID:24948010
- Tnfsf11 (tumor necrosis factor (ligand) superfamily, member 11): (TS28, RT-PCR) PMID:24948010
